Organism: Xenopus tropicalis
Source: Gene Ontology annotations
Aspect: cellular component
Evidence codes: IEA electronic annotation

Genes annotated directly: located in, IEA (5):
LOC116407651, LOC116407761, LOC116407762, LOC101733691, LOC116407760

GO term: nematocyst
An organelle found in cnidoblast (nematoblast) cells. When matured, these stinging organelles store toxins and can deliver them when the cnidocil (a short extension of the cnidocyst) is stimulated by a prey or another stimulus.
Identifier: GO:0042151
Synonyms: cnidocyst
Parent terms: is a intracellular membraneless organelle; part of cell cortex
